Organism: Saccharomyces cerevisiae S288C
Source: Alliance of Genome Resources disease annotations
Evidence codes: IEA electronic annotation; IMP mutant phenotype; ISS sequence or structural similarity

Associated genes (6):
- PKP2 (protein kinase PKP2): implicated via orthology, IEA based on Bckdk (Rno)
- PKP1 (protein kinase PKP1): implicated via orthology, IEA based on Bckdk (Rno)
- BDF2 (Bdf2p): implicated via orthology, IEA based on BRDT (Hsa)
- TAF7 (TATA-binding protein-associated factor TAF7): implicated, IMP PMID:35554494; ISS based on TAF7L (Hsa) PMID:35554494
- CSE4 (centromeric DNA-binding histone H3-like protein CSE4): implicated, ISS based on H2BW1 (Hsa) PMID:28542158
- BDF1 (chromatin-binding protein BDF1): implicated via orthology, IEA based on BRDT (Hsa)

Further genes annotated to more specific terms (1):
- PPH3 (phosphoprotein phosphatase PP4 catalytic subunit PPH3)

Disease: oligospermia
A male fertility issue defined as a low sperm concentration in the ejaculate.
Identifier: DOID:14228
Synonyms: hypospermatogeneses; hypospermatogenesis; Low Sperm Count; low sperm counts; oligozoospermia
Parent terms: is a male infertility
Child terms with annotated genes: oligoasthenoteratozoospermia (1)
